# trans-Golgi network to recycling endosome transport

Organism: Homo sapiens
Source: Gene Ontology annotations
Aspect: biological process
Evidence codes: ISS sequence or structural similarity

The directed movement of substances, in membrane-bounded vesicles, from the trans-Golgi network to the recycling endosomes.

Genes annotated directly (1):
- RAB13 (RAB13, member RAS oncogene family): involved in, ISS

Identifier: GO:0044795
Parent terms: is a endosomal transport
